Organism: Xenopus laevis
Source: Xenbase phenotype annotations

Genes whose perturbation gives this phenotype (2):
- sdc4.L (syndecan 4 L homeolog): morpholino injection PMID:27235146
- sdc4.S (syndecan 4 S homeolog): morpholino injection PMID:27235146

Phenotype: abnormal archenteron morphology
Any unspecified morphological anomaly of the archenteron, such as, for example, abnormal shape or colour.
Identifier: XPO:0102041
Synonyms: abnormal morphology of archenteron
